Cell type: Macrophages, Testicle
Species: Homo sapiens
Database: singleCellBase
Papers: The adult Human testis transcriptional cell atlas | The Neonatal and Adult Human Testis Defined at the Single-Cell Level | The Dynamic Transcriptional Cell Atlas of Testis Development during Human Puberty | Single-cell analysis of developing and azoospermia Human testicles reveals central role of Sertoli cells
Tissue: Testicle

Markers, PMID 30315278 (9):
C1QA CD14 CD163 CSF1R CXCR4 LYZ RGS1 S100A4 TYROBP

Markers, PMID 30726734 (1):
- HLA-B (major histocompatibility complex, class I, B)

Markers, PMID 31928944 (1):
CD14

Markers, PMID 33173058 (1):
- CD63 (CD63 molecule)
